Organism: Mus musculus
Source: MSigDB 2026.2.Mm, Mammalian Phenotype Ontology

Members (6):
Notum, Ank, Dmp1, Dspp, Ibsp, Alpl

Gene set: MP_ABNORMAL_CEMENTUM_MORPHOLOGY
any strucutral anomaly in the bonelike rigid connective tissue covering the root of a tooth
Exact source: MP:0003933
